Gene set: ICC3
Species: Homo sapiens
Database: Enrichr library DepMap CRISPR GeneDependency CellLines 2023
Set type: genes whose CRISPR knockout reduces the fitness of a cancer cell line
Resource: https://depmap.org/

Genes (288):
FAM50A, UBA5, SCYL1, SEPSECS, MRPS35, RANBP1, DROSHA, SINHCAF, CD2BP2, PYURF, ATP5MG, TUBD1, TBC1D28, NRDC, TSC22D2, SAP130, MRPL14, ZFC3H1, MRPL58, RBM10, INHBE, HOXC10, POLQ, KATNB1, FOSL1,
YAP1, CDC25A, ITGAV, COIL, MRPL3, FIS1, BAP1, POT1, RAB10, GMNN, STRIP1, UQCR11, WARS2, MARCHF9, SFTA2, BET1, ZNF593, UBE2S, WDR26, RNASEH2C, HSPA14, KAT2A, TRMT10C, ZNF217, PCNP,
TSPAN31, H1-2, KRTAP10-9, MIX23, BRMS1, TFAP4, LLPH, PLEKHM1, MYG1, TWF1, BTAF1, ORC3, PTMS, SMARCD2, DLST, COX11, MRPL24, MRE11, NPL, PRRC2A, BRCA2, TEN1, PDCD5, NSUN4, KLF5,
PRPF39, HUS1, LENG8, SLX9, VCL, FANCI, H3C1, CNOT9, POM121, H4C1, BARD1, NFRKB, OR10C1, NACA2, IRS2, ARMC6, MXRA7, MRPL12, BRAT1, RARS2, EPOP, WDR73, PRDX2, KIFBP, TSEN34,
TIPRL, FAAP100, SLC25A5, MAPKAP1, HEMK2, MRPL9, CACNB3, NAMPT, CHTF8, THAP5, MSL1, CACYBP, WDR48, LAMTOR4, RFC1, PTK2, RSAD1, VPS4A, TCF7L2, TAFAZZIN, XRCC2, PARL, TIPARP, ARPC2, MRPL16,
ITGB5, SLC39A10, HEXIM1, RTRAF, FAAP20, MICOS10, INTS14, AARS2, CSH2, MDM4, UBR5, NSMCE2, UBE2H, TMEM230, CA5A, MRPL28, METTL1, TIMM17A, DDN, ARMC5, LSM12, GLRX5, IMPDH2, KIAA1143, KRAS,
CTNNB1, CUL2, ATP23, SMG8, RHOA, DICER1, YJEFN3, NCKAP1, TAF1D, UBIAD1, NR2C2AP, RCOR1, AQP7, PNKP, POLR1G, THOC6, DUXA, OR6C6, OR4C46, AIFM1, LAGE3, RPP25L, RTTN, EHMT2, UQCRB,
VPS52, MRM2, NXT1, HNRNPA1L2, STN1, KIF18B, CCDC137, SUZ12, OR10A4, COA5, TUBE1, LIAS, AGAP2, ADSS2, ENSA, EEFSEC, GOLGA6D, EARS2, SCG5, LIG1, VEZT, MCMBP, C1D, PIK3CA, UQCRQ,
ATXN10, FPGS, TOX4, YEATS2, C1QBP, ZC3H13, FRG2C, COQ2, NUP35, PTBP1, FERMT2, KRTAP5-3, MT2A, NISCH, ATP5MC2, MED7, SEC62, MBTD1, USP18, INTS15, PPM1D, NUP58, CTDNEP1, EAF1, FBLIM1,
BRCA1, MDM2, LENG1, DET1, PYM1, RAB6A, ARHGEF5, KDM8, FANCM, KMT5B, PTTG1, TMSB10, LRRC37A2, SLC4A7, UFM1, DNAJA1, RCC1L, POLR2M, NDUFS1, FAAP24, H3-3B, HIGD2A, VPS16, LSM14A, EMC4,
C17orf58, MED19, SLC3A2, CEP131, CRYGD, TAF13, NUTM2A, C18ORF21, VTI1B, KIF14, TACC3, TCERG1, ENO1, CIT, KRTAP4-3, SDHAF2, CNOT2, PXN, H2AC8, RAB7A, HAPLN2, NASP, GOLGA8R, EDC4, TAF6L,
METTL15, KNTC1, GOLGA6B, ADAT3, MRPS27, VPS45, SLC25A38, BAZ1B, CDK6, GATAD2A, MEAF6, NDUFA13, SOWAHC
